Relations of Homo sapiens SECTM1 in curated interaction databases, through Pathway Commons

SECTM1 interacts with ALDH1B1 (IntAct/BioGRID) [PMID 30833792]; ANKRD46 (IntAct/BioGRID) [PMID 32296183]; BCLAF1 (IntAct/BioGRID) [PMID 30833792]; CANX (IntAct/BioGRID) [PMID 30833792]; CD7 (BioGRID/HPRD) [PMID 10652336, 33961781]; CLEC4A (BioGRID) [PMID 33961781]; CTBP2 (BioGRID) [PMID 30585266]; DDX60L (IntAct/BioGRID) [PMID 30833792]; DNAJB11 (IntAct/BioGRID) [PMID 30833792]; EMP3 (IntAct/BioGRID) [PMID 32296183]; GAPDHS (BioGRID) [PMID 33961781]; GCH1 (IntAct/BioGRID) [PMID 30833792]; MCUB (BioGRID) [PMID 33961781]; NLRP12 (IntAct) [PMID 32226298]; NUP210 (IntAct/BioGRID) [PMID 30833792]; PDIA6 (IntAct/BioGRID) [PMID 30833792]; PRSS21 (IntAct) [PMID 30833792]; RYK (BioGRID) [PMID 33961781]; SDF2 (IntAct/BioGRID) [PMID 30833792]; SDF2L1 (IntAct/BioGRID) [PMID 30833792].